GO term: nuclear mRNA surveillance of mRNP export
Species: Homo sapiens
Database: Gene Ontology annotations
Description: The set of processes involved in identifying and degrading incorrectly formed or aberrant nuclear mRNPs docked at the nuclear pore complex prior to export to the cytoplasm.
Identifier: GO:0071032
Synonyms: nuclear mRNA catabolic process of mRNAs in aberrant mRNPs; nuclear mRNA quality control of mRNAs in aberrant mRNPs
Parent terms: is a nuclear mRNA surveillance
Aspect: biological process
Evidence codes: IBA biological aspect of ancestor

Genes annotated directly (1):
- SWT1 (SWT1 RNA endoribonuclease homolog): involved in, IBA
